microRNA set: positive regulation of hyaluranon cable assembly (GO:1900106)
Species: Mus musculus
Database: miEAA, GO Annotations indirect mature

microRNAs (23):
mmu-miR-105, mmu-miR-129-1-3p, mmu-miR-129-2-3p, mmu-miR-129-5p, mmu-miR-150-5p, mmu-miR-1896, mmu-miR-1971, mmu-miR-1981-5p, mmu-miR-24-3p, mmu-miR-291a-3p, mmu-miR-294-3p, mmu-miR-295-3p, mmu-miR-302a-3p, mmu-miR-302b-3p, mmu-miR-302d-3p, mmu-miR-3064-5p, mmu-miR-3085-3p, mmu-miR-3110-5p, mmu-miR-324-3p, mmu-miR-340-5p, mmu-miR-5101, mmu-miR-5125, mmu-miR-5127
